Organism: Homo sapiens
Source: Harmonizome dataset GO Biological Process Annotations 2015
Set type: biological process

Genes (16):
SREBF1 HSD11B2 AKT1 BDNF CYP1A1 GHRH G6PC1 OPRM1 MPO G6PD SLC16A1 GHSR OXT SLC25A25 BCL10 CPS1

Set: response to food
Any process that results in a change in state or activity of a cell or an organism (in terms of movement, secretion, enzyme production, gene expression, etc.) as a result of a food stimulus; food is anything which, when taken into the body, serves to nourish or build up the tissues or to supply body heat. (Gene Ontology, GO_0032094)
Link: http://amigo.geneontology.org/amigo/term/GO:0032094
